FBXO7
Homo sapiens, miEAA, NPInter precursor

microRNAs (3):
- hsa-mir-122
- hsa-mir-206
- hsa-mir-411
